Gene list: regulation of lymphocyte activation
Species: Homo sapiens
Database: Harmonizome dataset GO Biological Process Annotations 2015
Description: Any process that modulates the frequency, rate or extent of lymphocyte activation. (Gene Ontology, GO_0051249)
Link: http://amigo.geneontology.org/amigo/term/GO:0051249
Set type: biological process

Genes (331):
MTOR BCL10 CD300A PDCD1 SHH CAV1 IL36R CCL21 IL23A CD86 DTX1 TNFRSF21 MLST8 TAC1 BANK1 DPP4 GATA3 STAT6 INHA IL13RA1 ATM PRDM1 TNFAIP3 VSIG4 NCKAP1L
CLCF1 CTNNB1 CORO1A ZP3 DNAJA3 ICOS LAMP1 FOXJ1 NKAP PTPN11 GPAM HLA-DMB CD247 SOCS6 CD3G TRAF6 IL4 PIK3R1 MALT1 CD4 PAK3 GLI3 HLA-DPB1 IL27 ZNF335
FADD LAG3 BLOC1S3 SPINK5 HSPH1 TNFSF9 IGFBP2 GPR183 NFATC2 TMIGD2 GAS6 IL6 IKZF3 HLX CD74 IL15 CD3E VAV3 IL36B CD24 SRC AKT1 PTPN22 SOD1 IL13
SPTA1 CD274 TBX21 ADK AP3B1 VTCN1 MAPKAP1 IRF1 PRKCZ STAT5B PAK1 PDE5A HLA-DQB1 PTPN2 LILRB1 IFNB1 SYK VSIR VCAM1 AHR BLM PGLYRP4 NFAM1 FAS MAP3K8
RAG1 CD28 BCL2 FOXP3 NRARP CARMIL2 RARA NDFIP1 CD40 IL1B IGF2 EXOSC3 LGALS8 IFNA2 FLT3LG SART1 CCL19 CD276 ZAP70 TNFSF4 SOX11 TBC1D10C EGR3 CCR2 IL6ST
YES1 HLA-DRA PGLYRP2 IDO1 CD27 CD59 IL7R AXL SASH3 INHBA CTLA4 AP3D1 RNF41 HMGB3 EBI3 FBXO7 HLA-DRB5 LCK TNFSF13 SLC46A2 RC3H1 SUPT6H ERBB2 PDCD1LG2 DLG1
TRAF2 IL4R SIT1 MIF LYN HLA-E VNN1 CD47 IL10 CARD11 NCK1 TGFBR2 AP1G1 VAV1 MZB1 HLA-DQA2 TYRO3 TIRAP TNFSF18 ITCH TNFSF11 CCR7 TNFRSF13C IL27RA CCL5
IRF4 TACR1 HLA-G JAK3 CDC42 IL18 TNFRSF13B PRKCQ PPP2R3C CLPTM1 PTPN6 ZP4 TNFSF13B BMP4 DUSP3 TNFRSF14 LRRC32 CYLD HES1 THY1 WNT3A THOC1 BTK ATP11C PDPK1
PNP TNFRSF4 CD2 IL7 SFTPD NSD2 DHPS MERTK GAL CSK FYN HLA-DRB4 GRAP2 SLA2 TGFB1 PGLYRP1 RIPK2 BTN2A2 SOCS5 XCL1 FOXN1 CDKN1A HSPD1 PELI1 PRELID1
TLR4 IL2RA ZNHIT1 RAC1 PTPRC CD209 TNIP2 IFNL1 IL20RB CCL2 ZBTB1 PRNP HLA-DRB3 CD38 IHH IFNG HLA-DQB2 TIGIT PAXIP1 IL23R ZBTB16 RHBDD3 IRS2 AIF1 SFRP1
LAT RICTOR CD1D IL12B ZC3H8 CD46 LYST IL12A BAD LGALS3 APLF CD55 ITPKB BLOC1S6 ITGAL CD3D HHLA2 PAWR CHRNB2 ZEB1 IL12RB1 PAK2 SOX13 PGLYRP3 MEF2C
CASP3 CD80 SAMSN1 PYCARD HLA-DPA1 GLI2 TESPA1 BTLA IGF1 XBP1 IKZF1 RIPK3 BST1 PAG1 MNDA MYB NCK2 LST1 IL2 ID2 BCL6 GLMN TNFSF14 FLT3 HLA-DRB1
PIK3CA TIPE2 CD83 ADA HLA-DOA LAX1 STAT5A NOD2 SCGB1A1 MAP3K7 NFKBID CD81 ADAM8 SIRPG CD5 FGF10 MAP3K14 EFNB1 LGALS1 HPS1 RORC CAMK4 CLC IL5 MICA
CBLB GRB2 TICAM1 IL21 PCID2 CEBPB
